regulation of mitochondrial membrane permeability involved in apoptotic process (GO:1902108)
Homo sapiens, miEAA, GO Annotations indirect mature

microRNAs (91):
hsa-miR-106a-5p, hsa-miR-106b-5p, hsa-miR-1234-3p, hsa-miR-1236-3p, hsa-miR-1251-3p, hsa-miR-125a-5p, hsa-miR-1275, hsa-miR-1304-3p, hsa-miR-149-3p, hsa-miR-16-5p, hsa-miR-17-5p, hsa-miR-20a-5p, hsa-miR-20b-5p, hsa-miR-24-3p, hsa-miR-302a-3p, hsa-miR-302b-3p, hsa-miR-302c-3p, hsa-miR-302d-3p, hsa-miR-302e, hsa-miR-30a-5p, hsa-miR-3182, hsa-miR-3609, hsa-miR-3665, hsa-miR-372-3p, hsa-miR-373-3p,
hsa-miR-4284, hsa-miR-4433a-5p, hsa-miR-4433b-5p, hsa-miR-4447, hsa-miR-4472, hsa-miR-4525, hsa-miR-4534, hsa-miR-4640-3p, hsa-miR-4665-5p, hsa-miR-4688, hsa-miR-4691-5p, hsa-miR-4717-3p, hsa-miR-4723-5p, hsa-miR-4728-5p, hsa-miR-4731-5p, hsa-miR-4736, hsa-miR-4772-3p, hsa-miR-4796-3p, hsa-miR-486-3p, hsa-miR-5009-3p, hsa-miR-5010-5p, hsa-miR-505-5p, hsa-miR-5089-5p, hsa-miR-512-3p, hsa-miR-5193,
hsa-miR-519d-3p, hsa-miR-520a-3p, hsa-miR-520b-3p, hsa-miR-520c-3p, hsa-miR-520d-3p, hsa-miR-520e-3p, hsa-miR-520f-3p, hsa-miR-526b-3p, hsa-miR-548ah-5p, hsa-miR-5589-5p, hsa-miR-5698, hsa-miR-619-5p, hsa-miR-625-5p, hsa-miR-6506-5p, hsa-miR-660-3p, hsa-miR-6721-5p, hsa-miR-6743-5p, hsa-miR-6749-3p, hsa-miR-6785-5p, hsa-miR-6791-3p, hsa-miR-6792-3p, hsa-miR-6801-3p, hsa-miR-6810-3p, hsa-miR-6825-5p, hsa-miR-6829-3p,
hsa-miR-6834-3p, hsa-miR-6846-3p, hsa-miR-6859-3p, hsa-miR-6870-5p, hsa-miR-6883-5p, hsa-miR-6884-3p, hsa-miR-6890-3p, hsa-miR-7107-5p, hsa-miR-7111-5p, hsa-miR-7973, hsa-miR-8057, hsa-miR-8064, hsa-miR-8082, hsa-miR-877-3p, hsa-miR-92a-2-5p, hsa-miR-93-5p
